Signaling events mediated by PTP1B
Rattus norvegicus, NCI-Nature Pathway Interaction Database, Enrichment Map gene sets

Note: members projected from human orthologs

Genes (49):
Akt1, Bcar1, Blk, Capn1, Cav1, Cdh2, Crk, Csf1, Csf1r, Csk, Csn2, Dok1, Egf, Egfr, Fcgr2a, Fer, Fgr, Fyn, Grb2, Hck, Ins2, Insr, Irs1, Itga2b, Jak2,
Lat, Lck, Lep, Lepr, Lyn, Nox4, Pdgfb, Pdgfrb, Pik3r1, Prl, Prlr, Ptpn1, Rhoa, Shc1, Socs3, Spry2, Src, Stat3, Stat5a, Stat5b, Trpv6, Txn1, Ybx1, Yes1
